Organism: Homo sapiens
Source: ChEA3 tissue library, all tissues
Content: genes co-expressed with the factor in samples of this tissue

Co-expressed genes (300):
ZNF506, ZBTB8B, RPS6KA5, TSPAN10, ORC6, TRUB2, ZNF556, TCF23, RP5-1000K24.2, TSLIG3C, MPV17L, ZBTB8A, ZNF793, FAM221A, HCAR1, CHST12, AL354828.2, SAG, HERC2P8, HERC2P5, AP4S1, RP11-307A17.2, GEMIN6, C4orf36, ZNF713,
CCNB3P1, CA5A, MCF2L2, ZNF583, GATD1, DISP2, ZNF70, USHBP1, HAP1, CFAP97D1, MGC2752, RP11-331G2.6, ZNF8, C15orf40, SLC35E3, OR7E94P, C2orf81, NPFFR1, ZNF283, DAPK2, ZNF774, ZBTB25, NEK5, CMB9-22P13.1, C5AR2,
CRPPA, OPA3, NMNAT1, CMC2, C2orf92, OLA1P2, TRIM73, KCNG4, CRX, XPNPEP3, ZNF383, MED15P9, SPIRE2, GJC1, GTF2IRD2, ZNF843, CDKL5, TMEM266, AC074019.2, CATSPERG, P2RX5-TAX1BP3, OPHN1, RP11-2I17.1, ZNF850, OLA1P3,
CTD-2521M24.4, ZNF665, PKD1L2, ZNF26, RP11-286N22.8, MKRN9P, TBC1D30, BCAS4, AGO3, CNR2, AP1M1, YWHAQP5, METTL2A, DOCK8-AS1, WNT9B, F2RL3, MTND4P30, OPRD1, ZNF554, PDE6A, WTIP, SLC26A8, RP11-566K19.12, AC156455.2, ZNF674,
EBPL, L2HGDH, RP11-804M7.1, SLC25A16, METTL2B, SLC9A4, ZNF891, TMEM213, SPRYD4, TRIM72, LRRC57, ABCB5, USP8, TMEM192, NCMAP, CEACAM22P, RDH13, CCDC150, LYPD5, ADGRD2, GABPB2, TCEANC2, ZNF90P3, HELB, ZNF99,
KLHL33, IZUMO2, RNFT2, FAAP24, FLT3LG, MORN3, PEX26, KPNA5, HSPD1P6, AC009967.3, RPS3AP24, CCDC38, HINFP, ZNF716, ORC4, FOXL2NB, FAM110D, ASB18, RP11-153I24.5, KCTD19, OR7D2, DUSP28, RPLP0P2, RP11-229P13.2, WDPCP,
MANSC1, ZNF431, ZNF829, NIFKP4, PPP5D1P, POLN, CYSLTR1, AC016712.1, RASGRP3, ZNF445, NUGGC, SLC19A4P, TMEM236, CFAP92, PCDHB1, PDE4C, PCDHA9, PSPN, RP11-339B9.1, ATP1A4, INGX, ZNF273, AP006285.1, AP006285.2, TBXA2R,
AC111200.2, ZNF785, AC010287.1, RP11-586D19.1, RP11-347C12.3, KB-1980E6.2, ZNF169, TMEM145, PCDHA4, DHODH, GOSR1, ZNF382, SPC25, CNKSR3, PTGR2, CTC-281F24.3, ZKSCAN3, ACBD7, RP11-266I3.1, ZNF791, ZNF500, FAM227A, STRC, KIR3DX1, TBC1D8B,
SEC14L6, PGBD4, DAND5, RP11-381O7.3, FAM9C, ABHD1, AC129778.2, EFCAB11, MTFMT, AC110926.4, RP11-820K3.3, RP5-859M6.1, PAAF1, CABP4, FBXO48, ELOCP33, RP11-648O15.1, FANCD2OS, SLC36A2, GRAMD4P3, RHBG, DDX50P1, PLA2G4C, ZNF347, FFAR4,
LRTOMT, RP11-15G8.1, MPLKIP, SMAD2, PDZD7, RAD51D, PLA2G2C, DRC8, DZANK1, FBXO27, TMEM116, ZDHHC24, AMD1P4, AC012454.4, C9orf85, BCL2L15, AC004953.1, WDR73, TAF8, MRPS33, FRMPD1, SLC27A5, INMT, CCDC122, ABCC9,
CRYBB2P1, ZNF20, IL12RB1, HEMK1, ZNF788P, C6orf141, SLC51A, RSPH3, C1orf167, FAM153CP, TSLIG1, LHFPL5, STEEP1, STMND1, NOS1, BCL2L14, SMYD4, GTF2H2, MOGAT3, CYP3A43, FUT2, PIF1, TMPRSS11BNL, SPATA6L, ZNF320,
ATF6B, RPP14, RP11-111M22.2, RP11-21G15.1, IFT22, ZRSR2, PCDHB13, TMEM78, AC105339.1, SERF1A, XKR9, CHAF1B, CFAP74, E2F3P2, DNAAF10, OR13I1P, MGAT4C, ASPA, ADAMTSL3, UBXN2A, IQANK1, MARVELD3, RILPL1, TRMT10B, RP11-74M13.4

Transcription factor: ZNF726 (zinc finger protein 726)
